Disease: cutaneous mastocytosis
Species: Homo sapiens
Database: GenCC gene-disease validity submissions
Identifier: MONDO:0019023

Genes (1):
- KIT (KIT proto-oncogene, receptor tyrosine kinase): strong (autosomal dominant, Labcorp Genetics (formerly Invitae)) PMID:21689725 PMID:24582309; strong (autosomal dominant, PanelApp Australia)
